Organism: Homo sapiens
Source: miEAA, miRTarBase mature

microRNAs (50):
- hsa-miR-106a-3p
- hsa-miR-1247-3p
- hsa-miR-1295b-3p
- hsa-miR-1297
- hsa-miR-130a-3p
- hsa-miR-130b-3p
- hsa-miR-1914-5p
- hsa-miR-196a-5p
- hsa-miR-1976
- hsa-miR-2115-5p
- hsa-miR-26a-5p
- hsa-miR-26b-5p
- hsa-miR-301a-3p
- hsa-miR-301b-3p
- hsa-miR-30d-5p
- hsa-miR-3186-5p
- hsa-miR-3199
- hsa-miR-3616-5p
- hsa-miR-3648
- hsa-miR-365a-5p
- hsa-miR-365b-5p
- hsa-miR-3666
- hsa-miR-3929
- hsa-miR-4279
- hsa-miR-4295
- hsa-miR-4465
- hsa-miR-4478
- hsa-miR-454-3p
- hsa-miR-4722-3p
- hsa-miR-4795-5p
- hsa-miR-516a-3p
- hsa-miR-516b-3p
- hsa-miR-519a-3p
- hsa-miR-519b-3p
- hsa-miR-519c-3p
- hsa-miR-573
- hsa-miR-625-3p
- hsa-miR-6513-3p
- hsa-miR-660-3p
- hsa-miR-6727-3p
- hsa-miR-6728-3p
- hsa-miR-6747-3p
- hsa-miR-6791-3p
- hsa-miR-6829-3p
- hsa-miR-6869-3p
- hsa-miR-6872-3p
- hsa-miR-7162-5p
- hsa-miR-767-5p
- hsa-miR-8052
- hsa-miR-8062

microRNA set: FKTN
